# DHMC

Organism: Homo sapiens
Source: Probes & Drugs

Targets (20):
- AKR1B1 (aldo-keto reductase family 1 member B): biochemical pActivity 5.0
- ALDH1A1 (aldehyde dehydrogenase 1 family member A1): biochemical pActivity 4.4
- ALOX15 (arachidonate 15-lipoxygenase): biochemical pActivity 5.0
- CA1 (carbonic anhydrase 1): biochemical pActivity 5.06
- CA12 (carbonic anhydrase 12): biochemical pActivity 5.18
- CA9 (carbonic anhydrase 9): biochemical pActivity 6.57
- CYP3A4 (cytochrome P450 family 3 subfamily A member 4): biochemical pActivity 4.6
- FBXO3 (F-box protein 3): biochemical pActivity 5.15
- FFP: biochemical pActivity 4.35
- GAA (alpha glucosidase): biochemical pActivity 4.28
- KDM4E (lysine demethylase 4E): biochemical pActivity 5.65
- LMNA (lamin A/C): biochemical pActivity 5.5
- MAPK1 (mitogen-activated protein kinase 1): biochemical pActivity 4.65
- MAPT (microtubule associated protein tau): biochemical pActivity 5.1
- MCL1 (MCL1 apoptosis regulator, BCL2 family member): biochemical pActivity 5.32
- MGAM (maltase-glucoamylase): biochemical pActivity 4.28
- MGAM2 (maltase-glucoamylase 2 (putative)): biochemical pActivity 4.28
- RORC (RAR related orphan receptor C): biochemical pActivity 4.9
- SI (sucrase-isomaltase): biochemical pActivity 4.28
- TP53 (tumor protein p53): biochemical pActivity 4.5
